membranous septum morphogenesis
Rattus norvegicus, Gene Ontology annotations

The process in which the membranous septum is generated and organized. The membranous septum is the upper part of ventricular septum.

Identifier: GO:0003149
Parent terms: is a anatomical structure morphogenesis; part of ventricular septum morphogenesis
Aspect: biological process
Evidence codes: ISO sequence orthology

Genes annotated directly: acts upstream of or within, ISO (5):
- Nsd2 (nuclear receptor binding SET domain protein 2)
- Fzd2 (frizzled class receptor 2)
- Fzd1 (frizzled class receptor 1)
- Fgfr2 (fibroblast growth factor receptor 2)
- Vangl2 (VANGL planar cell polarity protein 2)

Genes annotated directly: involved in, ISO (5):
- Id2 (inhibitor of DNA binding 2)
- Nog (noggin)
- Tgfb2 (transforming growth factor, beta 2)
- Tgfbr2 (transforming growth factor, beta receptor 2)
- Bmp4 (bone morphogenetic protein 4)
